Organism: Homo sapiens
Source: Orphanet rare diseases and associated genes

Associated genes (1):
- ERMARD (ER membrane associated RNA degradation): role in the phenotype, PMID:24056535

Disease: 6q terminal deletion syndrome
A rare partial deletion of the long arm of chromosome 6 characterized by a variable clinical phenotype that includes a characteristic craniofacial dysmorphism (including microcephaly, broad nose with prominent nasal root and bulbous nasal tip, large ears that may be malformed and low-set, characteristic downturned mouth, and short neck), global development delay, intellectual disability, and variable, non-specific, congenital malformations. Muscular hypotonia, seizures, retinal anomalies, and variable brain abnormalities have been reported in association.
Identifier: ORPHA:75857
Parent terms: is a Syndromic anorectal malformation; is a Partial deletion of the long arm of chromosome 6 syndrome
